# positive regulation of intermediate filament depolymerization

Organism: Danio rerio
Source: Gene Ontology annotations
Aspect: biological process
Evidence codes: IBA biological aspect of ancestor; ISS sequence or structural similarity

Any process that activates or increases the frequency, rate or extent of intermediate filament depolymerization.

Genes annotated directly (1):
- nes (nestin): involved in, ISS; IBA

Identifier: GO:0030844
Synonyms: up regulation of intermediate filament depolymerization; up-regulation of intermediate filament depolymerization; upregulation of intermediate filament depolymerization
Parent terms: is a regulation of intermediate filament depolymerization; is a positive regulation of cytoskeleton organization; is a positive regulation of protein depolymerization
Regulates: positively regulates intermediate filament depolymerization
